Organism: Schizosaccharomyces pombe
Source: Gene Ontology annotations
Aspect: molecular function
Evidence codes: IMP mutant phenotype

Genes annotated directly (1):
- isp4: enables, IMP PMID:22226946; IMP PMID:9643541

GO term: tetrapeptide transmembrane transporter activity
Enables the transfer of tetrapeptide from one side of a membrane to the other.
Identifier: GO:1901584
Parent terms: is a oligopeptide transmembrane transporter activity
